# developmental and epileptic encephalopathy 108

Organism: Homo sapiens
Source: Rat Genome Database disease ontology annotations
Evidence codes: IAGP association of genotype and phenotype

A developmental and epileptic encephalopathy characterized by onset of multiple types of seizures in the first 2 years of life that has material basis in heterozygous mutation in the MAST3 gene on chromosome 19p13.

Genes annotated directly (1):
- MAST3 (microtubule associated serine/threonine kinase 3): IAGP from ClinVar; IAGP from OMIM; IAGP from ClinVar PMID:25741868

Identifier: DOID:0070394
Synonyms: DEE108; early infantile epileptic encephalopathy 108
Parent terms: is a autosomal dominant disease; is a developmental and epileptic encephalopathy
